GO term: mitochondrial asparaginyl-tRNA aminoacylation
Species: Gallus gallus
Database: Gene Ontology annotations
Description: The process of coupling asparagine to asparaginyl-tRNA in a mitochondrion, catalyzed by asparaginyl-tRNA synthetase. In tRNA aminoacylation, the amino acid is first activated by linkage to AMP and then transferred to either the 2'- or the 3'-hydroxyl group of the 3'-adenosine residue of the tRNA.
Identifier: GO:0070145
Parent terms: is a asparaginyl-tRNA aminoacylation; is a tRNA aminoacylation for mitochondrial protein translation
Aspect: biological process
Evidence codes: IEA electronic annotation

Genes annotated directly (1):
- DARS2 (aspartyl-tRNA synthetase 2, mitochondrial): involved in, IEA
